# growth cone membrane

Organism: Bos taurus
Source: Gene Ontology annotations
Aspect: cellular component
Evidence codes: IBA biological aspect of ancestor; IEA electronic annotation; ISS sequence or structural similarity

The portion of the plasma membrane surrounding a growth cone.

Genes annotated directly (4):
- FLRT3 (fibronectin leucine rich transmembrane protein 3): located in, IEA
- GAP43 (growth associated protein 43): located in, IEA
- LAMP5 (lysosomal associated membrane protein family member 5): located in, ISS; IEA
- ZFYVE27 (zinc finger FYVE-type containing 27): is active in, IBA | located in, ISS; IEA

Identifier: GO:0032584
Parent terms: is a cellular anatomical structure; part of plasma membrane; part of growth cone
